leukocyte tethering or rolling
Danio rerio, Gene Ontology annotations

Transient adhesive interactions between leukocytes and endothelial cells lining blood vessels. Carbohydrates on circulating leukocytes bind selectins on the vessel wall causing the leukocytes to slow down and roll along the inner surface of the vessel wall. During this rolling motion, transitory bonds are formed and broken between selectins and their ligands. Typically the first step in cellular extravasation (the movement of leukocytes out of the circulatory system, towards the site of tissue damage or infection).

Identifier: GO:0050901
Parent terms: is a leukocyte adhesion to vascular endothelial cell; part of cellular extravasation
Aspect: biological process
Evidence codes: IBA biological aspect of ancestor

Genes annotated directly (2):
- podxl2 (podocalyxin-like 2): involved in, IBA
- sele (selectin E): involved in, IBA
